Organism: Arabidopsis thaliana
Source: Gene Ontology annotations
Aspect: biological process
Evidence codes: IDA direct assay; IEP expression pattern

Genes annotated directly (4):
- AP4.3A (protein kinase family protein): involved in, IEP PMID:9742960
- LIF2 (RNA-binding (RRM/RBD/RNP motifs) family protein): involved in, IDA PMID:27495811
- AT3G15356 (Legume lectin family protein): involved in, IEP PMID:19214436
- UF3GT (UDP-glucose:flavonoid 3-o-glucosyltransferase): involved in, IEP PMID:19596700

Further genes annotated to more specific terms (93):
UBP13, GRI, SK20, LBA1, BOP1, GLR3.3, MYB21, SK16, WRKY70, JAZ1, MKK3, ERF4, AT5G42190, AOC1, PYL6, AT2G39260, CPR5, RCF3, AT3G14395, MYB24, ERF2, TT8, RGLG4, UBP12, AGB1,
WRKY51, PAP1, JMT, SK10, BOP2, SK15, NAC3, AT5G59140, ERF1, SK13, GL3, MYB29, SK9, ERF8, MPK6, PP2-A5, MYB0, JAZ4, GRX480, AOC2, SK7, ERF-1, AOC4, UPF3, OCP3,
SK6, SK3, EGL3, WRKY50, JAZ3, MEO, MYB57, SK8, NINJA, AT3G42830, TPR1, SK18, SK4, RBX1, COI1, CUL1, MPK4, RGS1, DGD1, AOC3, LBD20, RGLG3, SKP1, GLR3.6, AT3G22275,
PHYB, SK21, PFT1, RCD1, WRKY59, SK11, SGT1B, DWF4, SK5, JAR1, SK19, TPL, SK14, TBL37, CUL2, SK12, AO1, EER4

GO term: cellular response to jasmonic acid stimulus
Any process that results in a change in state or activity of a cell (in terms of movement, secretion, enzyme production, gene expression, etc.) as a result of a jasmonic acid stimulus.
Identifier: GO:0071395
Parent terms: is a response to jasmonic acid; is a cellular response to hormone stimulus; is a cellular response to fatty acid
Child terms with annotated genes: jasmonic acid mediated signaling pathway (93)
